Organism: Homo sapiens
Source: GenCC gene-disease validity submissions

Genes (2):
- SPR (sepiapterin reductase): strong (autosomal recessive, Labcorp Genetics (formerly Invitae)) PMID:16917893 PMID:21431957
- PTS (6-pyruvoyltetrahydropterin synthase): definitive (autosomal recessive, ClinGen) PMID:3511907 PMID:8178819; strong (autosomal recessive, Labcorp Genetics (formerly Invitae)) PMID:261640 PMID:3297709; supportive (autosomal recessive, Orphanet); definitive (autosomal recessive, G2P) PMID:8178819 PMID:9450907; 2 more

Disease: BH4-deficient hyperphenylalaninemia A
Identifier: MONDO:0009863
